Organism: Rattus norvegicus
Source: Alliance of Genome Resources disease annotations
Evidence codes: IEA electronic annotation

Associated genes (1):
- Gldn (gliomedin): implicated via orthology, IEA based on GLDN (Hsa)

Disease: lethal congenital contracture syndrome 11
A lethal congenital contracture syndrome characterized by multiple flexion and extension joint contractures resulting from reduced or absent fetal movements that has material basis in homozygous or compound heterozygous mutation in the GLDN gene on chromosome 15q21.
Identifier: DOID:0061267
Synonyms: LCCS11; lethal congenital contracture arthrogryposis-11
Parent terms: is a lethal congenital contracture syndrome
